Organism: Drosophila melanogaster
Source: Gene Ontology annotations
Aspect: biological process
Evidence codes: ISS sequence or structural similarity

Genes annotated directly: involved in, ISS (4):
- Pp1alpha-96A (Protein phosphatase 1alpha at 96A)
- flw (flapwing)
- Pp1-87B (Protein phosphatase 1 at 87B)
- Pp1-13C (Protein phosphatase 1 at 13C)

Further genes annotated to more specific terms (12):
- PhKgamma (Phosphorylase kinase gamma)
- Ilp2 (Insulin-like peptide 2)
- CG7766 (uncharacterized protein)
- Atg1 (Autophagy-related 1)
- Gbs-76A
- put (punt)
- Actbeta (Activin-beta)
- CG8475 (uncharacterized protein)
- Smox (Smad on X)
- Akh (Adipokinetic hormone)
- AkhR (Adipokinetic hormone receptor)
- Gbs-70E

GO term: regulation of glycogen catabolic process
Any process that modulates the frequency, rate or extent of the chemical reactions and pathways resulting in the breakdown of glycogen.
Identifier: GO:0005981
Synonyms: regulation of glycogen breakdown; regulation of glycogen catabolism; regulation of glycogen degradation; regulation of glycogenolysis
Parent terms: is a regulation of carbohydrate catabolic process; is a regulation of glycogen metabolic process
Regulates: regulates glycogen catabolic process
Child terms with annotated genes: negative regulation of glycogen catabolic process (3); positive regulation of glycogen catabolic process (9)
